Set: SMCR8
Organism: Homo sapiens
Source: Harmonizome dataset Pathway Commons Protein-Protein Interactions
Set type: interacting protein
Association: protein-protein associations from low-throughput or high-throughput protein-protein interaction data
Measurement: association by data aggregation
Smith-Magenis syndrome chromosome region, candidate 8.  (NCBI Entrez Gene Database, 140775)
Link: http://www.ncbi.nlm.nih.gov/gene/140775

Genes (23):
- ATG13 (autophagy related 13)
- ATG16L1 (autophagy related 16 like 1)
- C9orf72 (C9orf72-SMCR8 complex subunit)
- HNRNPA2B1 (heterogeneous nuclear ribonucleoprotein A2/B1)
- HSBP1 (heat shock factor binding protein 1)
- LONP2 (lon peptidase 2, peroxisomal)
- MAP4 (microtubule associated protein 4)
- MMS19 (MMS19 cytosolic iron-sulfur assembly component)
- NFS1 (NFS1 cysteine desulfurase)
- PLK1 (polo like kinase 1)
- RB1CC1 (RB1 inducible coiled-coil 1)
- RBMX (RNA binding motif protein X-linked)
- RPA1 (replication protein A1)
- RPA2 (replication protein A2)
- SAFB (scaffold attachment factor B)
- SAFB2 (scaffold attachment factor B2)
- SH3GL1 (SH3 domain containing GRB2 like 1, endophilin A2)
- TBK1 (TANK binding kinase 1)
- TRIM33 (tripartite motif containing 33)
- UBC (ubiquitin C)
- ULK1 (unc-51 like autophagy activating kinase 1)
- WASHC3 (WASH complex subunit 3)
- WDR41 (WD repeat domain 41)
